Gene set: delayed cns myelination
Species: Homo sapiens
Database: Harmonizome dataset HPO Gene-Disease Associations
Description: Delayed myelination in the central nervous system. (Human Phenotype Ontology, HP_0002188)
Link: http://compbio.charite.de/hpoweb/showterm?id=HP:0002188
Set type: phenotype
Association: gene-phenotype associations by mapping disease genes to disease phenotypes
Measurement: association by data aggregation

Genes (9):
- ACY1 (aminoacylase 1)
- BMP4 (bone morphogenetic protein 4)
- D2HGDH (D-2-hydroxyglutarate dehydrogenase)
- MMUT (methylmalonyl-CoA mutase)
- PEX7 (peroxisomal biogenesis factor 7)
- RBM8A (RNA binding motif protein 8A)
- SHANK3 (SH3 and multiple ankyrin repeat domains 3)
- SLC16A2 (solute carrier family 16 member 2)
- UPB1 (beta-ureidopropionase 1)
